Organism: Homo sapiens
Source: UniBind robust binding sites (part 6 of 12)
Method: ChIP-seq peaks with a well-placed motif match, within 1000 bases of a transcription start site; from most of the collection's experiments

Genes with a site, most supported first, continued:
ENTPD4, DOCK5, ENSG00000253567, SARAF, AC044849.1, ENSG00000247134, ENSG00000253569, RAB11FIP1, ENSG00000289514, PLAT, ASNSP1, ENSG00000289095, AC068389.1, ENSG00000245910, NCOA2, TRPA1, ENSG00000250979, AC103952.1, STMN2, RMDN1, CPNE3, PDP1, MIR378D2HG, SDC2, STK3,
AC016877.3, ANKRD46, FZD6, LOC105369147, ENSG00000251003, AARD, MTBP, MRPL13, LRATD2, FAM135B, KCNK9, AGO2, ENSG00000280303, DENND3-AS1, DENND3, ENSG00000289411, LYNX1-SLURP2, LYNX1, LY6S-AS1, AC105219.2, EXOSC4, ENSG00000290230, AC109322.1, GPAA1, ZFTRAF1,
AC084125.1, PPP1R16A, ZNF250, ZNF252P-AS1, ZNF252P, LOC124902108, VLDLR-AS1, PDCD1LG2, RANBP6, GLDC, MAHAC, CDKN2B, MOB3B, ENSG00000285103, C9orf72, MYORG, FAM219A, ENSG00000232983, PHF24, DNAJB5, FANCG, UNC13B, TPM2, TMEM8B, MELK,
ENSG00000250850, ENSG00000278077, ENSG00000288225, LOC124906869, PABIR1, ENSG00000289159, TRPM3, AL451127.1, TLE4, GAS1, DIRAS2, LOC101927993, PHF2, CDC14B, ZNF189, MRPL50, NIPSNAP3B, ENSG00000226825, PTPN3, SVEP1, PTGR1, HSDL2, INIP, FKBP15, SLC31A1,
COL27A1, AL138895.1, ATP6V1G1, CDK5RAP2, GSN, LHX2, AC006450.1, GAPVD1, MAPKAP1, PBX3, STXBP1, SH2D3C, ZDHHC12, ENSG00000223478, CRAT, ASB6, PRRX2, UBE2V1P4, GPRACR, LOC128092248, TSC1, MIR548AW, SURF1, SURF2, CACFD1,
ENSG00000279813, CCDC187, SEC16A, C9orf163, AGPAT2, CCDC183, ENSG00000272679, ENSG00000273066, EDF1, ABCA2, LINC02908, NPDC1, UAP1L1, MIR3621, LRRC26, TPRN, PNPLA7, MRPL41, AKAP17A, MID1, CTPS2, REPS2, CDKL5, PHKA2, ENSG00000286724,
PTCHD1, ACOT9, DYNLT3, CASK, JADE3, USP11, ENSG00000235636, ELK1, TBC1D25, SLC35A2, CCDC120, ENSG00000279422, PRICKLE3, KANTR, AL591212.1, HSD17B10, WNK3, SPIN2B, AL022157.1, AMER1, AL356317.2, ZC4H2, PJA1, RTL5, PIN4,
RPS4X, PHKA1, NEXMIF, RPS6KA6, CHM, ARMCX4, ARMCX1, ARMCX5, ARMCX5-GPRASP2, GPRASP3, BEX4, TMSB15B, ENSG00000231728, ZCCHC18, TSC22D3, PSMD10, ATG4A, LRCH2, BX119904.2, IL13RA1, ENSG00000235189, ELF4, AIFM1, AL139234.1, GPC4,
PHF6, ARHGEF6, RBMX, LDOC1, SPANXA2-OT1, EOLA2, EOLA2-DT, MTM1, CD99L2, BGN, ATP2B3, ENSG00000260081, CCNQ, ENSG00000232725, SSR4, L1CAM, ARHGAP4, AC245140.3, FAM50A, G6PD, VBP1, RAB39B, AL645608.1, ENSG00000217801, AL645608.8,
TTLL10, TNFRSF4, C1QTNF12, SCNN1D, RN7SL657P, TMEM240, CDK11A, ENSG00000290854, MORN1, RER1, PANK4, ENSG00000238164, TNFRSF14, ENSG00000287828, ARHGEF16, SMIM1, CEP104, DFFB, C1orf174, Z98259.2, THAP3, ENSG00000228750, ENSG00000270330, ENSG00000227634, SLC45A1,
LNCTAM34A, MIR34AHG, PIK3CD, LZIC, NMNAT1, AL357140.2, TARDBP, DRAXIN, C1orf167, KIAA2013, TNFRSF1B, MIR7846, CASP9, HSPB7, ENSG00000291077, ENSG00000237276, IGSF21, TMCO4, CDC42, C1QC, ASAP3, GRHL3, STPG1, NIPAL3, CLIC4,
TMEM50A, MTFR1L, AL020996.1, EXTL1, RPS6KA1, NR0B2, LOC105376892, STX12, AL020997.2, SMPDL3B, ATP5IF1, ENSG00000290123, SNORA73B, AC092265.1, LINC01778, HCRTR1, PEF1, AC114488.3, AL136115.3, MTMR9LP, ENSG00000290045, HDAC1, FAM229A, ENSG00000229259, FNDC5,
AZIN2, AL513327.3, ZSCAN20, AGO1, TEKT2, LOC100128093, COL8A2, MNMIP1, RSPO1, KDM4A, ENSG00000284989, ENSG00000226499, PRDX1, MKNK1, MOB3C, EFCAB14, LINC00853, ENSG00000225506, AL135960.1, BEND5, AL049637.2, ENSG00000224680, CPT2, TTC4, ENSG00000237352,
ROR1-AS1, ANKRD13C, ANKRD13C-DT, ZRANB2-DT, NEGR1, CRYZ, TYW3, LHX8, MSH4, MIGA1, RNA5SP21, AL353651.1, ADGRL2, LINC02801, RN7SKP272, BARHL2, ENSG00000224093, CNN3, ENSG00000235501, PLPPR5-AS1, PALMD, AL355306.2, HENMT1, AL160171.1, ELAPOR1,
GSTM4, GSTM2, KCNA2, DENND2D, RAP1A, LOC112268234, ZNF697, RNVU1-23, PDZK1, MIR6736, RNVU1-6, AC239799.2, LOC124904613, ENSG00000234283, OTUD7B, APH1A, C1orf54, RN7SL600P, AL590133.1, MLLT11, GABPB2, SEMA6C, ENSG00000289288, PI4KB, AL391069.3,
PSMB4, RORC, AL450992.1, S100A2, S100A14, SNAPIN, IL6R-AS1, ENSG00000289103, RIT1, AL590666.5, ARHGEF11, DUSP23, SNHG28, LOC124904434, PEX19, ENSG00000228917, USP21, AL590714.1, ENSG00000254706, HSD17B7, ENSG00000224358, AL596087.3, STYXL2, TIPRL, DPT,
FIRRM, METTL18, KLHL20, KIAA0040, AXDND1, TDRD5, SCARNA18B, LHX9, MIR5191, ELF3, LGR6, CYB5R1, LINC01353, ETNK2, AL592114.3, RPL13AP11, CNTN2, TMCC2, NUCKS1, IL20, ENSG00000271680, NEK2-DT, LPGAT1, LPGAT1-AS1, MTARC2,
LINC02257, CCDC185, SEPTIN7P13, ENSG00000291068, MIXL1, KCNK1, ENSG00000289305, SLC35F3, ARID4B, GGPS1, ENSG00000235371, RNU6-725P, SDCCAG8, LARP4B-DT, ENSG00000233117, AKR1E2, IL15RA, RBM17, ENSG00000278982, ENSG00000289239, GATA3, BEND7, ENSG00000235410, C1QL3, AL353576.1,
ARMC3, ABI1, ODAD2, ENSG00000289874, ZEB1, ZEB1-AS1, CREM, ENSG00000290535, SEPTIN7P9, BMS1, RET, ENSG00000237590, GDF10, ENSG00000231906, C10orf53, ENSG00000231345, LINC00845, ARID5B, LOC124902439, ENSG00000230526, P4HA1, ANXA7, USP54, SYNPO2L-AS1, ENSG00000272692,
AC010997.5, KCNMA1, DLG5, ENSG00000233871, AL356753.1, NUTM2B-AS1, NUTM2E, LOC642361, LINC00857, KLLN, MLDHR, CH25H, IFIT3, SLC16A12, MARCHF5, ENSG00000234026, ANKRD2, MORN4, SFRP5, CRTAC1, ENSG00000257582, ENTPD7, AL133353.1, BLOC1S2, ELOVL3,
ENSG00000166272, ENSG00000234699, SORCS3, AL360182.2, SHOC2, BBIP1, NHLRC2, DCLRE1A, ADRB1, CCDC186, MIR2110, TDRD1, ENO4, MIR3663, MIR3663HG, PRLHR, LINC01561, GPR26, ADAM12, AL589787.2, DOCK1, EBF3, TCERG1L, LINC01164, JAKMIP3,
ENSG00000234311, ADAM8, CYP2E1, CRACR2B, POLR2L, ENSG00000287935, DUSP8, MIR483, ASCL2, PHLDA2, ART5, RRM1, EIF3F, ENSG00000255159, ENSG00000254554, RNU6ATAC33P, DKK3, NUCB2, LDHAL6A, ENSG00000254966, GAS2, MPPED2, DNAJC24, DCDC1, PAX6,
C11orf91, CD59, LRRC4C, AC087521.1, PEX16, AMBRA1, ENSG00000254518, SEPTIN7P11, RTN4RL2, MRPL16, MS4A13, TMEM216, AP003559.1, LOC101927495, AHNAK, STX5, STX5-DT, TEX54, SNORD27, ENSG00000285388, PLAAT3, FLRT1, FKBP2, LOC114841035, VPS51,
TM7SF2, AP003068.1, CAPN1, CAPN1-AS1, FAM89B, ENSG00000290026, PCNX3, GAL3ST3, BRMS1, CCS, CCDC87, MIR6860, POLD4, AP003419.3, PPP1CA, ENSG00000231793, ENSG00000254610, ENSG00000290995, LRP5, ANO1, ENSG00000280089, ENSG00000284625, ALG1L9P, P2RY6, ARHGEF17-AS1,
ENSG00000256148, P4HA3, P4HA3-AS1, CHRDL2, MIR326, MAP6, WNT11, CAPN5, MYO7A, USP35, DDIAS, TMEM126A, SYTL2, NOX4, TUBB4BP4, CNTN5, CFAP300, PDGFD, CWF19L2, LAYN, ENSG00000236437, IL10RA, C2CD2L, LINC02744, LOC107984399,
ENSG00000271022, UBASH3B, FYRD1, MSANTD2, MSANTD2-AS1, ROBO3, SLC37A2, CDON, LOC101929538, TMEM45B, NTM, ENSG00000254481, SLC6A12-AS1, B4GALNT3, LINC02371, AC005912.2, RN7SL391P, LTBR, IFFO1, PIANP, DSTNP2, C1RL, C1RL-AS1, CLSTN3, LINC02449,
LINC00937, ENSG00000284673, A2ML1, PHC1, AC006581.2, YBX3, AC022276.1, ST8SIA1, BHLHE41, IPO8, AC012673.1, ALG10, PDZRN4, SLC38A4, AC121338.1, COL2A1, SENP1, CCDC184, ADCY6, ADCY6-DT, AC011603.3, LMBR1L, PRPH, AQP2, LETMD1,
DAZAP2, ACVRL1, TAMALIN, NR4A1AS, ENSG00000257830, ENSG00000257389, KRT18, PRR13, ENSG00000257379, HOXC10, ENSG00000273049, HOXC6, LINC03234, LOC100240735, AC023794.6, RPL41, MYL6B, GLS2, ENSG00000285528, AC026120.3, STAT6, KIF5A, DTX3, MARCHF9, CYP27B1,
CTDSP2, ATP23, MSRB3, ENSG00000256083, RNA5SP362, LINC02408, KCNMB4, TSPAN8, ZFC3H1, LINC02882, ENSG00000257364, AC025257.1, GLIPR1L2, PAWR, PPP1R12A, PPP1R12A-AS1, TMTC2, AC010201.1, ENSG00000257847, ANO4, GNPTAB, AC026108.2, LINC02401, CHST11, C12orf75,
ABTB3, SVOP, ENSG00000279630, AC007637.1, HECTD4, PTPN11, OAS1, RASAL1, LINC00173, VSIG10, SUDS3, LOC124903031, LINC02440, LINC00934, RPS20P31, BCL7A, LRRC43, RSRC2, CCDC62, TMED2, ENSG00000279940, ENSG00000256810, ENSG00000279283, ST6GALNAC4P1, GJB2,
SKA3, MRPL57, CPAP, ATP8A2, PDX1, LINC00543, ENSG00000236094, TEX26-AS2, N4BP2L2, DCLK1, SERTM1, TRPC4, ENSG00000287477, COG6, FOXO1, ELF1, WBP4, CCDC122, LACC1, ENSG00000225727, COG3, ENSG00000205105, RB1, RB1-DT, ENSG00000287599,
AL161421.1, ENSG00000273784, AL353660.1, SLITRK5, ENSG00000260992, NALF1, ENSG00000289010, PROZ, GRTP1, DCUN1D2, SLC9D1, ENSG00000259060, CHD8, TRAJ51, TRAJ49, TRAJ41, LRP10, EFS, JPH4, DHRS2, REC8, GMPR2, NEDD8, NEDD8-MDP1, NOVA1,
AL110292.1, FOXG1, LINC02282, ENSG00000258474, ENSG00000289111, EAPP, SNX6, INSM2, FOXA1, TTC6, ENSG00000286099, LINC00871, LOC100422641, FRMD6, STYX, AL365295.1, AL365295.2, CDKN3, GCH1, LGALS3, PSMA3-AS1, CCDC175, LRRC9, AL133299.1, C14orf39,
PRKCH, AKAP5, PPP1R36, RAB15, LINC02324, ARG2, ACTN1-DT, GALNT16, SMOC1, AC005280.1, RIOX1, ACOT6, PGF, FLVCR2, TMEM63C, ENSG00000201384, ALKBH1, SLIRP, RNU7-51P, KCNK10, SPATA7, AL139193.1, CPSF2, NDUFB1, RIN3,
LGMN, CHGA, AL390254.1, CLMN, LINC02292, ENSG00000259059, LOC105370645, AL158800.1, MEG3, RTL1, RCOR1, CDC42BPB, ENSG00000289207, RNU6-684P, AL583722.3, VESTAR, AHNAK2, LOC124903398, TMEM121, IGHV4-80, GOLGA6L2, ENSG00000291258, AC127522.1, TJP1, AC022613.2,
LINC02249, WHAMMP4, ENSG00000289083, ENSG00000289397, MTMR10, GREM1, GREM1-AS1, AC078909.1, ENSG00000259409, ENSG00000137843, ANKRD63, DLL4, NDUFAF1, LOC105370792, CAPN3, TTBK2, SECISBP2L, ENSG00000259467, ARPP19, ATOSA, ENSG00000287500, CCPG1, PIERCE2, ENSG00000285253, ENSG00000260870,
AC025271.4, ALDH1A2, MYO1E, ENSG00000259498, LACTB, PLEKHO2, ENSG00000249240, MTFMT, PDCD7, HACD3, ENSG00000289992, MEGF11, MIR4512, LINC01169, LINC02259, ISLR2, ENSG00000261606, SCAMP2, TMEM266, AC027243.1, CHRNB4, MINAR1, ARNT2, ARNT2-DT, CFAP161,
STARD5, LOC105370921, RPS17, ENSG00000284803, ENSG00000260836, TM6SF1, AC024270.5, SH3GL3, ADAMTSL3, KLHL25, MRPS11, MRPL46, ENSG00000261549, ENSG00000260123, POLGARF, RHCG, TTLL13, ENSG00000261147, PRC1, SLCO3A1, ENSG00000288991, AC087477.5, FAM169BP, ENSG00000260803, RHBDF1,
RGS11, MRPL28, PRR35, Z97653.1, HAGHL, CCDC78, AL031008.1, SOX8, CEROX1, SSTR5, SSTR5-AS1, CACNA1H, TPSG1, ENSG00000280062, MEIOB, SNORA64, NPW, BRICD5, PAQR4, ZNF205, AJ003147.1, ZNF174, ZSCAN32, ENSG00000288935, VASN,
NUDT16L1, ENSG00000285952, AC026458.2, ENSG00000260338, RN7SL743P, ATF7IP2, EMP2, RMI2, LITAF, SNX29, NPIPB2, U95743.1, NOMO3, ENSG00000259929, NOMO2, RPS15A, COQ7, COQ7-DT, TMC5, AC130456.4, GPR139, ARHGAP17, ENSG00000262587, LCMT1P1, LCMT1,
ENSG00000261045, IL4R, AC106739.1, GTF3C1, KATNIP, AC009093.2, ENSG00000284685, LOC101928188, AC009093.6, PPP4C, SMG1P5, AC116348.1, PRR14, RNF40, CFAP119, CTF1, AC093520.1, AC074050.2, CLUHP3, KRABD5, LOC105371200, TP53TG3GP, AC018558.1, ENSG00000260782, HDIP1,
PHKB, ITFG1, LOC124900375, ENSG00000260031, LOC124903770, NKD1, ENSG00000260249, CYLD, CYLD-AS1, MIR3181, SALL1, LOC105371256, TOX3, RBL2, IRX5, MT1X, ENSG00000259827, PLLP, CDH8, ENSG00000260658, CDH11, CMTM4, CES4A, ENSG00000289415, ENSG00000265690,
MATCAP1, ZDHHC1, PSKH1, ENSG00000279123, TLE7, DHX38, TXNL4B, LINC01572, ZNRF1, MON1B, ENSG00000197943, WFDC1, CIBAR2, MIR5093, GINS2, MTHFSD, FLJ30679, ENSG00000289423, KLHDC4, ZNF469, MIR5189, CYBA, SNAI3, LINC00304, SLC22A31,
SPATA2L, ENSG00000198211, DOC2B, MIR22, AC099684.3, SPNS2, CHRNE, ZFP3, ZFP3-DT, SLC16A13, ACADVL, ENSG00000262302, YBX2, ENSG00000277957, DNAH2, KDM6B, BORCS6, CTC1, TVP23C, TVP23C-CDRT4, NCOR1, UBB, ZNF624, AC098850.2, MPRIP,
MIR6777, AC007952.4, SNORD3D, MFAP4, RNF112, LINC01563, ENSG00000264431, NOS2P1, NOS2, UNC119, SPAG5, ENSG00000227543, ERAL1, ANKRD13B, CPD, ENSG00000264538, ADAP2, C17orf75, TMEM98, RDM1, ENSG00000275944, SRCIN1, MIR4734, AC006449.6, AC006449.2,
STAC2, SNORD124, MIR6884, RAPGEFL1, MIR6867, KRT15, HSD17B1-AS1, TMEM101, ENSG00000288877, RUNDC3A, FAM171A2, HEXIM2, ENSG00000224505, SPATA32, ARHGAP27, PLEKHM1, LINC02210, LINC02210-CRHR1, WNT9B, PRR15L, HOXB6, PRAC2, MIR3185, ENSG00000277542, CALCOCO2,
SLC35B1, AC015795.1, DLX3, MRPL27, EME1, AC005920.4, CA10, ENSG00000263252, ENSG00000263125, RNF43, ENSG00000278863, CHCT1, POLRMTP1, MARCHF10, MARCHF10-DT, SMARCD2, TCAM1P, ENSG00000291117, ENSG00000272400, ENSG00000267472, SSTR2, ENSG00000264860, LINC00469, ENSG00000234721, GRIN2C,
HID1, FOXJ1, SNORD1C, SEPTIN9-DT, TMC8, SYNGR2, AC100791.2, CBX4, AC100791.1, ENSG00000290024, AC127496.4, AC110285.5, ENSG00000279692, MIR4740, RAB40B, ENSG00000289945, MIR8078, ROCK1P1, ADCYAP1, ENSG00000265179, EMILIN2, ENSG00000289061, ENSG00000262001, DLGAP1-AS6, EPB41L3,
L3MBTL4, APCDD1, NAPG, PIEZO2, ENSG00000263682, CHMP1B, ENSG00000280302, ROCK1, AC011731.1, DSC2, ENSG00000265888, MOCOS, PIK3C3, IER3IP1, ENSG00000267228, SNORD58A, RPL17-C18orf32, RPL17, SNORD58B, MYO5B, MAPK4, RAB27B, WDR7, ST8SIA3, MC4R,
CDH20, CDH7, DSEL, DSEL-AS1, LINC01910, ENSG00000283452, ENSG00000266256, ENSG00000276397, ATP9B, PARD6G, SHC2, HCN2, ENSG00000267036, PRSS57, ENSG00000267530, LOC101928450, MED16, RNU6-9, GRIN3B, EFNA2, ADAMTSL5, ATP8B3, DIRAS1, AC006538.4, ENSG00000288906,
GNA15-DT, CELF5, HMG20B, MATK, ENSG00000267299, RFX2, ENSG00000284490, GTF2F1, ENSG00000214347, MIR6790, TUBB4A, CD70, TNFSF14, GPR108, MIR6791, ARHGEF18, ENSG00000267852, STXBP2, AC008763.1, RAB11B-AS1, ADAMTS10, ZNF266, ENSG00000287275, ZNF562, PIN1,
PIN1-DT, YIPF2, TIMM29, TMEM205, ACP5, ZNF833P, ZNF440, ENSG00000286098, ZNF433, ZNF20, WDR83OS, ENSG00000269590, AC018761.3, DNASE2, AC020934.2, ENSG00000279044, LYL1, MIR27A, MIR23A, MIR24-2, MIR181D, MIR181C, PALM3, PTGER1, AKAP8L,
MIR1470, USE1, BST2, BISPR, AC010319.5, UNC13A, FCHO1, PIK3R2, ENSG00000268173, MIR3189, AC010335.1, PBX4, LPAR2, ZNF101, ZNF14, ZNF43, AC011474.2, POP4, AC005597.1, TSHZ3, CEP89, AC008738.1, SCGB2B2, ZNF302, ENSG00000279329,
SCN1B, HAMP, FFAR2, LIN37, PROSER3, ZNF829, ZNF568, ZNF570, ZNF569, ZNF571-AS1, ZNF781, ENSG00000291089, YIF1B, AC005625.1, ENSG00000267375, ZNF780B, BLVRB, DMAC2, RABAC1, XRCC1, L34079.3, PLAUR, LYPD5, ZNF224, ZNF112,
MIR8085, APOC1P1, ERCC2, DMWD, PGLYRP1, ENSG00000269151, PNMA8B, PRKD2, FKRP, NOP53, CA11, IZUMO1, ENSG00000269706, FLT3LG, ENSG00000273189, FCGRT, KLKP1, ZNF649, ZNF614, ZNF808, LOC137778871, ZNF320, ZNF665, ENSG00000290987, ZNF525,
ZNF813, MIR935, ENSG00000276206, LENG1, AC245884.8, PPP1R12C, TMEM238, AC006116.9, ZNF542P, ZNF582, ZNF582-DT, ZNF547, TRAPPC2B, ENSG00000268133, ZNF773, ZNF550, ZIK1, ZNF134, ZNF814, ZNF417, ENSG00000269476, ZNF135, ZSCAN18, ZNF274, LINC02560,
ALKAL2, AC144450.1, PXDN, AC010907.2, ENSG00000236790, ENSG00000289191, AC106875.2, LRATD1, KCNS3, ENSG00000290108, LOC100507562, KLHL29, ENSG00000224361, SF3B6, DNAJC27, DNAJC27-AS1, AGBL5, ABHD1, UCN, LOC105374378, SPDYA, AC097724.1, TMEM178A, ENSG00000227028, COX7A2L,
ENSG00000232202, PPM1B, ENSG00000273106, ENSG00000285542, LINC01833, ENSG00000274547, AC093732.1, LOC100506235, FOXN2, LOC105374593, EFEMP1, PAPOLG, COMMD1, PELI1, RAB1A, SPRED2, ENSG00000214533, ENSG00000232046, SNRNP27, AC016700.3, TGFA, RN7SL160P, ENSG00000289615, EGR4, WBP1,
MOGS, AC005041.5, LBX2-AS1, LOXL3, AC068616.1, SUCLG1, ENSG00000289076, RNU1-38P, MRPL35, RMND5A, RNF103-CHMP3, ENSG00000266931, ANAPC1P2, AC092651.3, KRCC1, ANKRD36C, ADRA2B, DUSP2, ITPRIPL1, ANKRD23, IL1R1, MRPS9, MRPS9-AS2, ST6GAL2, CHCHD5,
WASH2P, ACTR3-AS1, AC012508.1, AC012508.2, AMMECR1L, AC012306.2, LINC02572, ENSG00000286957, NOC2LP1, ARHGEF4, ARHGEF4-AS1, MIR4784, CCDC74A, LCT-AS1, CXCR4, SPOPL, ENSG00000228043, QTMAN-AS1, AC074099.1, ACVR1, MARCHF7, AC009961.1, AC008063.2, GCA, KCNH7,
SLC38A11, ENSG00000214369, UBR3, ENSG00000289296, ATP5MC3, MTX2, IFT70B, PDE11A, ENSG00000237298, SESTD1, CWC22, MIR1245A, MIR1245B, SLC40A1, MFSD6, ENSG00000233766, DNAH7, HECW2-AS1, CCDC150, ENSG00000282836, COQ10B, SGO2, AOX1, NIF3L1, PPIL3,
CDK15, PPIAP68, ENSG00000279220, FASTKD2, MDH1B, PLEKHM3, PTH2R, ACADL, AC092844.1, CATIP-AS1, ENSG00000288819, CFAP65-AS1, SLC4A3, SGPP2, MOGAT1, SCG2, MRPL44, FAM124B, AGFG1, MIR5703, DAW1, EFHD1, ATG16L1, AC013726.1, AC097713.3,
COPS8, COPS8-DT, SNED1, NEU4, RBCK1, TCF15, EBF4, ENSG00000241690, C20orf141, SLC4A11, AL109976.1, CENPB, RASSF2, PROKR2, BMP2, ENSG00000182621, ENSG00000273998, RRBP1, RBBP9, RIN2, AL121761.1, LINC00237, NKX2-4, LOC105372558, PAX1,
ENSG00000290390, SYNDIG1, APMAP, AL035661.2, ACSS1, FRG1BP, DUSP15, SNTA1, ASIP, MAP1LC3A, RBM12, ENSG00000232406, ENSG00000289373, ENSG00000235408, SNORA71D, PPP1R16B, LPIN3, DBNDD2, PIGT, DNTTIP1, WFDC3, TNNC2, SNX21, RPL13P2, CDH22,
LINC01273, RIPOR3, MIR3194, NFATC2, RTF2, CIMIP1, ANKRD60, VAPB, MIR298, ENSG00000274491, ENSG00000275069, ENSG00000225806, ENSG00000130703, AL354836.1, CABLES2, AL499627.1, MIR133A2, MIR3196, FNDC11, STMN3, RTEL1-TNFRSF6B, RNU1-134P, C20orf204, NPBWR2, LOC102724159,
AP000233.1, MIR155, RNA5SP490, ENSG00000289939, ITSN1, CRYZL1, KCNJ15, ENSG00000205622, ENSG00000235888, GET1-SH3BGR, B3GALT5-AS1, B3GALT5, SLC37A1, AP001046.1, LINC01679, ENSG00000289009, ITGB2, LINC00163, COL6A1, S100B, IL17RA, ATP6V1E1, TUBA8, AC007326.2, AC004471.1,
DGCR2, AC007731.3, AIFM3, LRRC74B, ENSG00000206145, ENSG00000290799, BCRP2, AP000553.3, PPIL2, PRAME, PRAME-AS, ENSG00000253120, BCR, BCRP8, ZDHHC8BP, ENSG00000234928, SNRPD3, GUCD1, GGT1, SGSM1, ASPHD2, MIAT, ENSG00000226912, LINC01638, CCDC117,
KREMEN1, AP1B1, ENSG00000290778, ZMAT5, UQCR10, ASCC2, ENSG00000279699, GAL3ST1, FBXO7, HMGXB4, TMPRSS6, ELFN2, LGALS1, DMC1, ENSG00000279833, L3MBTL2, CSDC2, LOC105373044, TNFRSF13C, NFAM1, SERHL2, RN7SKP80, A4GALT, ARHGAP8, TAFA5,
PANX2, AL022328.3, ENSG00000273137, HDAC10, MAPK11, SBF1, TYMP, MAPK8IP2, ENSG00000251322, LOC124906209, ENSG00000227110, OXTR, SRGAP3, SRGAP3-AS4, LHFPL4, MIR378B, ENSG00000287964, HRH1, PPARG, MKRN2, LINC02022, HDAC11, HDAC11-AS1, FBLN2, LINC01267,
AC090952.2, CCDC174, COLQ, KAT2B, THRB, ENSG00000228791, ENSG00000265028, ENSG00000272554, RARB, LRRC3B, ENSG00000225386, CMTM6, CNOT10, ITGA9-AS1, CTDSPL, ENSG00000290076, MYD88, GORASP1, TTC21A, CSRNP1, EIF1B, ENTPD3-AS1, ZKSCAN7, PRSS50, CCDC12,
LOC124909376, USP19, LAMB2, CCDC71, AMIGO3, NPRL2, CYB561D2, ENSG00000272104, CACNA2D2, MANF, ENSG00000288988, ALAS1, PPM1M, GLYCTK, NT5DC2, SELENOK, ENSG00000289063, ERC2, SPATA12, CFAP20DC, ENSG00000243295, FHIT, CEP15, PRICKLE2-AS3, ADAMTS9,
LINC00877, ENSG00000272710, ENSG00000290410, ZNF717, ZNF654, EPHA3, PROS1, AC026100.1, ENSG00000232830, LINC01990, IGSF11, CFAP91, ENSG00000285585, SLC49A4, OSBPL11, LOC105374312, ENSG00000284660, ENSG00000241439, SLC41A3-AS1, RUVBL1-AS1, RNU6-823P, CFAP92, COPG1, PLXND1, LINC02014,
COL6A6, PIK3R4, ENSG00000250129, NPHP3, NPHP3-AS1, NPHP3-ACAD11, KY, AC117383.1, ZBTB38, ENSG00000243620, TM4SF1, TM4SF1-AS1, ERICH6, ERICH6-AS1, P2RY1, RNA5SP146, B3GALNT1, BCHE, AC007953.1, PIK3CA, ENSG00000289435, AC084211.1, DCUN1D1, KLHL24, VWA5B2,
ECE2, ETV5, DGKG, ENSG00000197099, ENSG00000289971, FGF12-AS2, LINC02028, MUC4, SDHAP1, ENSG00000233487, MELTF, AC024560.5, ENSG00000290937, ENSG00000251535, ZNF141, HTT-AS, LRPAP1, CYTL1, LINC02481, LOC389199, AFAP1, ZNF518B, ENSG00000287154, NKX3-2, ENSG00000289849,
ENSG00000248444, ZCCHC4, PCDH7, RNU7-11P, ENSG00000205794, SHISA3, SLC10A4, AC104066.4, NMU, AASDH, ENSG00000269921, ENSG00000283156, ENSG00000290817, SLC4A4, CCDC158, MRPL1, AC112253.1, SCD5, RNU6-469P, ARHGAP24, ENSG00000248511, STPG2, TBCK, AIMP1, LEF1,
PITX2, LOC105377366, ARSJ, TRAM1L1, USP53, ENSG00000178636, GTF2IP12, ENSG00000291203, QRFPR, AC097462.3, PABPC4L, ENSG00000286320, FBXW7, MIR4453HG, MIR4453, TLR2, LOC105377543, ENSG00000289179, VEGFC, AC074194.1, AC099343.2, CASP3, PRIMPOL, SORBS2, F11-AS1,
RNU6-1055P, LINC02434, ENSG00000260774, SDHA, CCDC127, ENSG00000286001, AC116351.2, SLC12A7, AC106799.1, AC010634.1, RN7SKP73, ADAMTS16, ADAMTS16-DT, ENSG00000250448, GUSBP1, AMACR, ENSG00000289791, TTC23L, TTC23L-AS1, PRLR, LINC02104, PLCXD3, GHR, ANXA2R-AS1, ARL15,
ENSG00000288957, GPX8, CDC20B, MIER3, ENSG00000229666, AC010280.1, ENSG00000247993, GCNT4, F2RL2, VCAN, NR2F1-AS1, ENSG00000278905, MCTP1, AC008840.1, ENSG00000250362, CDO1, ZNF608, ENSG00000248752, C5orf63, ENSG00000279446, ENSG00000249421, ENSG00000251680, LINC02863, TH2LCRR, SOWAHA,
ZCCHC10, ENSG00000287054, AC005355.1, DDX46, EPIST, KLHL3, GFRA3, REEP2, AC008438.2, PCDHAC2, AC010223.1, ENSG00000288892, ENSG00000287726, PCDH12, NDFIP1, CD74, SMIM3, SAP30L, CYFIP2, ENSG00000253653, NIPAL4, ENSG00000285868, ADAM19, LOC124901122, LINC02202,
ADRA1B, SLU7, MIR3142HG, RARS1, SLIT3, MIR3912, SH3PXD2B, MSX2, THOC3, KIAA1191, UNC5A, LMAN2, DOK3, MAML1, CNOT6, FOXC1, TUBB2A, SLC22A23, FAM50B, ENSG00000216307, ENSG00000237716, CDYL-AS1, PPP1R3G, AL139095.5, TFAP2A-AS2,
RNF182, LINC01108, ENSG00000286631, RBM24, ENSG00000287559, ENSG00000288812, CAP2, FAM8A1, ENSG00000286885, RNF144B, MBOAT1, ENSG00000227803, NRSN1, H4C1, H2AC6, H2BC4, H2BC5, ENSG00000289117, ENSG00000216331, H1-3, LOC105374988, ZNF322, H4C9, ENSG00000290032, H4C12,
H4C13, H3C12, H2BC17, H2AC17, ZNF165, AL121944.1, POLR1H, POLR1HASP, ENSG00000278773, TRIM26, ATAT1, MDC1, HCG27, AL662844.4, SNORA38, SKIC2, NELFE, AL645941.3, SLC39A7, RNY4P10, RXRB, B3GALT4, DEF6, BRPF3, ENSG00000246982,
STK38, CCDC167, MDGA1, GLP1R, LOC105375050, NFYA, GUCA1A, GNMT, TTBK1, LINC01512, TMEM151B, SPATS1, RUNX2, ENSG00000271857, GSTA5, LINC01564, SMAP1, CD109, CD109-AS1, COL12A1, ENSG00000235357, TTK, LINC01526, LINC02542, TPBG,
ME1, PRSS35, RNGTT, ENSG00000289931, SRSF12, CCNC, PREP, ENSG00000286084, CRYBG1, AL356859.1, ENSG00000289020, PDSS2, SCML4, SEC63, ENSG00000272476, Z95118.2, DDO, SLC22A16, ENSG00000289198, TSPYL1, CLVS2, AL591428.1, HEY2, HINT3, CENPW,
TMEM244, SAMD3, TMEM200A, CCN2, LINC01013, MOXD1, REPS1, LINC02941, AL355337.1, ENSG00000236591, GINM1, ENSG00000217372, MTRF1L, AL355297.2, MIR4466, SERAC1, GTF2H5, AL109933.5, AL133538.1, LINC00602, AL049612.1, DLL1, PDGFA, MAD1L1, AMZ1,
RN7SKP130, RBAKDN, SLC29A4, ENSG00000188365, AC093620.1, ENSG00000290091, FSCN1, LOC124901582, AC073343.2, THSD7A, VWDE, KLHL7, ENSG00000230658, NPY, SNX10, SKAP2, HOXA10, HOXA10-HOXA9, AC004549.1, JAZF1, ENSG00000234336, CREB5, AC005013.1, TRIL, CPVL,
WIPF3, PDE1C, ENSG00000229358, ENSG00000287249, HECW1, AC005537.1, ZMIZ2, IKZF1, DDC, ENSG00000223475, LOC650226, GUSBP12, ENSG00000230796, ENSG00000213642, AC073210.3, TYW1, LOC105375344, GALNT17, NSUN5P2, LOC124901671, GTF2IP4, SPDYE10, ELN-AS1, AC211433.2, ENSG00000242073,
ENSG00000289059, POMZP3, ENSG00000273341, ABCB1, DPY19L2P4, CDK14, PEX1, RBM48, PDK4, ENSG00000231170, DYNC1I1, NPTX2, ENSG00000288889, KPNA7, ZKSCAN5, ZNF655, ENSG00000272647, ZSCAN25, LOC105375423, MOSPD3, TFR2, EPHB4, ACHE, AP1S1, CUX1,
RINT1, SLC26A4, ENSG00000233705, DOCK4, ZNF277, SAMTOR, FOXP2, MDFIC, ENSG00000275359, IQUB, LOC105375501, ENSG00000290319, UBE2H, ENSG00000244036, KLHDC10, MKLN1-AS, PLXNA4, CHRM2, SVOPL, DENND2A, ENSG00000285904, ENSG00000242736, TRBV7-3, ZYX, LOC154761,
RNY3, GIMAP2, ASB10, AC005486.1, AC099552.3, AC099552.5, AC008060.4, DYNC2I1, AC004863.1, AF067845.5, ANGPT2, ENSG00000284620, ENSG00000284728, MIR124-1HG, MIR124-1, MTMR9, LOC729732, ENSG00000284613, ADAM24P, SH2D4A, PDLIM2, C8orf58, LOXL2-AS1, LOXL2, ENSG00000287185,
MIR6876, SCARA3, CCDC25, FZD3, GTF2E2, UNC5D, LINC01605, BRF2, ENSG00000239218, PLEKHA2, ADAM9, TM2D2, NKX6-3, ENSG00000289921, ENSG00000254131, ENSG00000234713, UBXN2B, TTPA, ARMC1, DNAJC5B, VCPIP1, C8orf44-SGK3, PREX2, STAU2, PEX2,
ENSG00000288756, AC012533.1, IMPA1, LRRCC1, CA2, ENSG00000253549, DECR1, NECAB1, MIR378D2, TSPYL5, FBXO43, SNX31, ENSG00000253395, MED30, TNFRSF11B, TAF2, AP005717.2, TBC1D31, SACK1A, ENSG00000253258, C8orf76, ENSG00000253227, LINC00861, LOC124902026, LOC101928087,
ENSG00000264668, RHPN1, RHPN1-AS1, MROH6, ENSG00000181135, MAPK15, MIR6847, SLC52A2, LRRC24, ZNF251, ZNF16, KANK1-AS1, RN7SL592P, GLIS3, ENSG00000228322, SLC1A1, PLPP6, PLGRKT, ENSG00000275130, AL353595.1, AL161449.2, HAUS6, ENSG00000231909, MIR31HG, RIGI,
PRSS3, CNTFR-AS1, CA9, HINT2, CLTA, TRMT10B, RNU6-765P, LOC107984035, ENSG00000236816, AL512625.2, ENSG00000184523, FRG1JP, ENSG00000172014, ANKRD20A5P, LINC01504, PCSK5, IDNK, LINC02872, DAPK1, S1PR3, SHC3, SPTLC1, ANKRD19P, LOC101929748, ENSG00000288271,
SUSD3, BARX1, BARX1-DT, SLC35D2, CCDC180, SEC61B, ALG2, PLPPR1, GRIN3A, ENSG00000279609, ENSG00000234323, ENSG00000289987, FRRS1L, GNG10, ENSG00000227482, WHRN, STOM, LOC102723324, GGTA1, RABGAP1, ENSG00000286718, CRB2, HSPA5, HSPA5-DT, RN7SL30P,
AL356309.2, RALGPS1, AL162586.2, MIR4672, ST6GALNAC4, ENSG00000234705, ENDOG, MIGA2, ENSG00000179082, LAMC3, PLPP7, BARHL1, SARDH, COL5A1, NACC2, LOC107987142, SNORA17A, ENSG00000281808, LCNL1, ARRDC1, ENSG00000283411, AL672277.1, ENSG00000169084, ZBED1, CD99,
NLGN4X, TMSB4X, RAB9A, ASB9, PIGA, MAP7D2, CXorf58, APOO, ARX, TMEM47, MID1IP1, AF241728.2, ENSG00000223714, NDP-AS1, KDM6A, CHST7, HDAC6, OTUD5, ENSG00000288908, ENSG00000288053, PPP1R3F, USP27X-DT, USP27X, DGKK, ZXDB,
EDA, FOXO4, JPX, ENSG00000274430, ENSG00000276784, AL035427.1, AL035427.2, TCEAL8, TCEAL3, RAB9B, CHRDL1, KLHL13, DOCK11, LONRF3, PGRMC1, TENM1, ENSG00000232599, BCORL1, SLC25A14, GPC3, CT55, ZNF449, ZNF75D, CT45A1, ZIC3,
FGF13, LINC00632, MAMLD1, PNMA3, DUSP9, IDH3G, RENBP, DNASE1L1, TAFAZZIN, ATP6AP1, ATP6AP1-DT, UBL4A, CTAG2, MPP1, TMLHE, TXLNGY, BCORP1, PLEKHN1, PERM1, LOC100288175, MIR429, AL390719.2, AL162741.1, AL139287.1, ANKRD65,
TMEM52, GABRD, HES5, AL139246.5, TTC34, GFOD3P, LINC02780, ENSG00000289893, CHD5, ZBTB48, SPSB1, PIK3CD-AS2, UBE4B, CASZ1, RPL23AP89, LINC02766, DHRS3, ENSG00000224459, AL355994.3, ENSG00000290851, RNU1-2, SDHB, RCC2-AS1, AKR7A3, RNF186,
RNF186-AS1, PLA2G2F, VWA5B1, CAMK2N1, ENSG00000289402, EIF4G3, AL031005.2, ENSG00000285752, ZNF436, ZNF436-AS1, MDS2, LYPLA2, ENSG00000289835, RUNX3, ENSG00000261349, AL606491.1, CATSPER4, SFN, GPN2, SLC9A1, THEMIS2, TMEM200B, AL137027.1, RN7SKP91, LOC400748,
SERINC2, TSSK3, BSDC1, SYNC, NHSL3, GPR199P, TFAP2E, TFAP2E-AS1, CDCA8, EPHA10, BMP8A, LINC02811, ENSG00000226745, EXO5, ENSG00000238287, AC119677.1, LOC100128362, AL391730.2, CCDC30, TMEM53, ARMH1, P3R3URF, P3R3URF-PIK3R3, DMBX1, FOXD2-AS1,
TTC39A-AS1, ENSG00000233664, ECHDC2, AL445183.1, ENSG00000230138, ACOT11, MYSM1, AL136985.2, AL592431.2, CYP2J2, AL162400.2, ROR1, ENSG00000234784, LINC01359, ENSG00000238139, AL359894.1, ST6GALNAC5, PIGK, ENSG00000289212, NEXN, GIPC2, AC092807.2, LRRC8C, LRRC8C-DT, ENSG00000271949

Transcription factor: MYCN (MYCN proto-oncogene, bHLH transcription factor)
